Organism: Mus musculus
Source: CellMarker 2.0
Tissue: Mesoderm
Condition: normal

Marker genes (6):
- Gata4 (GATA binding protein 4): experiment (PMID 32561646)
- Sfrp1 (secreted frizzled-related protein 1): experiment (PMID 32561646)
- Sfrp5 (secreted frizzled-related sequence protein 5): experiment (PMID 32561646)
- Tbx5 (T-box 5): experiment (PMID 32561646)
- Tgfb2 (transforming growth factor, beta 2): experiment (PMID 32561646)
- Wnt2 (WNT family member 2): experiment (PMID 32561646)

Cell type: Posterior second heart field cell, Mesoderm
Papers: Hedgehog–FGF signaling axis patterns anterior mesoderm during gastrulation. Proceedings of the National Academy of Sciences of the United States of America 2020 (PMID 32561646)
